# DINOPROST

Organism: Homo sapiens
Source: Harmonizome dataset DGIdb Drug Targets 2026
Set type: drug
Association: protein-drug associations by data aggregation and curation
Measurement: association by data aggregation

Genes (8):
PTGER3, PTGFR, PTGER1, PTGDR, PTGDR2, TBXA2R, PTGER4, PTGER2

Link: https://dgidb.org/results?searchType=drug&searchTerms=DINOPROST
